Organism: Homo sapiens
Source: miEAA, miRTarBase mature

microRNAs (4):
- hsa-miR-129-5p
- hsa-miR-193b-3p
- hsa-miR-320a-3p
- hsa-miR-324-3p

microRNA set: MCRS1
